# histone H3K36me/H3K36me2 demethylase activity

Organism: Sus scrofa
Source: Gene Ontology annotations
Aspect: molecular function
Evidence codes: IEA electronic annotation

Catalysis of the removal of a methyl group from a di- or a monomethyl-lysine residue at position 36 of the histone H3 protein. This is a dioxygenase reaction that is dependent on Fe(II) and 2-oxoglutarate.

Genes annotated directly (2):
- KDM2A (lysine demethylase 2A): enables, IEA
- RIOX1 (ribosomal oxygenase 1): enables, IEA

Identifier: GO:0140680
Synonyms: histone H3-di/monomethyl-lysine-36 demethylase activity
Parent terms: is a histone H3K36 demethylase activity
